# Nicotiflorin

Organism: Homo sapiens
Source: Probes & Drugs

Targets (5):
- DYRK1A (dual specificity tyrosine phosphorylation regulated kinase 1A): biochemical pActivity 5.11
- XDH (xanthine dehydrogenase): biochemical pActivity 4.83
- AKR1B1 (aldo-keto reductase family 1 member B): biochemical pActivity 4.95
- AMPC: biochemical pActivity 6.25
- NEU1 (neuraminidase 1): biochemical pActivity 4.26
